porencephaly
Rattus norvegicus, Alliance of Genome Resources disease annotations

A brain disease that is characterized by encephalomalacia and cystic brain lesions.

Identifier: DOID:0060263
Synonyms: ADT1P; congenital porencephaly; developmental porencephaly; encephaloclastic porencephaly; familial porencephalic white matter disease; Familial Porencephaly
Parent terms: is a microcephaly; is a Malformations of Cortical Development, Group III
Child terms with annotated genes: autosomal dominant brain small vessel disease 2A (1)
Evidence codes: IEA electronic annotation

Associated genes (2):
- Col4a1 (collagen type IV alpha 1 chain): implicated via orthology, IEA based on Col4a1 (Mmu)
- Col4a2 (collagen type IV alpha 2 chain): implicated via orthology, IEA based on COL4A2 (Hsa)
